Organism: Mus musculus
Source: Gene Ontology annotations
Aspect: molecular function
Evidence codes: IBA biological aspect of ancestor; IDA direct assay; IEA electronic annotation; IMP mutant phenotype; ISO sequence orthology; ISS sequence or structural similarity

Genes annotated directly (1):
- Rgn (regucalcin): enables, IMP (part of biosynthetic process) PMID:16585534; IDA PMID:23349732; IEA; ISS; 2 more

GO term: gluconolactonase activity
Catalysis of the reaction: D-glucono-1,5-lactone + H2O = D-gluconate.
Identifier: GO:0004341
Parent terms: is a carboxylic ester hydrolase activity
